intracellular membrane-bounded organelle
Xenopus laevis, Gene Ontology annotations

Organized structure of distinctive morphology and function, bounded by a single or double lipid bilayer membrane and occurring within the cell. Includes the nucleus, mitochondria, plastids, vacuoles, and vesicles. Excludes the plasma membrane.

Identifier: GO:0043231
Synonyms: intracellular membrane-enclosed organelle
Parent terms: is a membrane-bounded organelle; is a intracellular organelle
Child terms with annotated genes: nucleus (5179); mitochondrion (1116); vacuole (347); endoplasmic reticulum (1129); endoplasmic reticulum-Golgi intermediate compartment (38); Golgi apparatus (922); cis-Golgi network (8); microbody (109); intracellular vesicle (1022)
Aspect: cellular component
Further genes annotated only to more specific terms: 8681
Evidence codes: ISS sequence or structural similarity

Genes annotated directly (3):
- irs1.L (insulin receptor substrate 1 L homeolog): located in, ISS
- irs4.S (insulin receptor substrate 4 S homeolog): located in, ISS
- spata18b.S (spermatogenesis associated 18b S homeolog): located in, ISS
